Gene set: CHD5
Species: Homo sapiens
Database: Harmonizome dataset Pathway Commons Protein-Protein Interactions
Description: chromodomain helicase DNA binding protein 5. This gene encodes a member of the chromodomain helicase DNA-binding protein family. Members of this family are characterized by a chromodomain, a helicase ATP-binding domain and an additional functional domain. This gene encodes a neuron-specific protein that may function in chromatin remodeling and gene transcription. This gene is a potential tumor suppressor gene that may play a role in the development of neuroblastoma. [provided by RefSeq, Feb 2012] (NCBI Entrez Gene Database, 26038)
Link: http://www.ncbi.nlm.nih.gov/gene/26038
Set type: interacting protein
Association: protein-protein associations from low-throughput or high-throughput protein-protein interaction data
Measurement: association by data aggregation

Genes (31):
- ADNP (activity dependent neuroprotector homeobox)
- ATE1 (arginyltransferase 1)
- CBX1 (chromobox 1)
- CBX3 (chromobox 3)
- CBX5 (chromobox 5)
- CHAMP1 (chromosome alignment maintaining phosphoprotein 1)
- CHD3 (chromodomain helicase DNA binding protein 3)
- CHD4 (chromodomain helicase DNA binding protein 4)
- H2AC7 (H2A clustered histone 7)
- H3-4 (H3.4 histone, cluster member)
- H4C6 (H4 clustered histone 6)
- KPNA4 (karyopherin subunit alpha 4)
- LRIF1 (ligand dependent nuclear receptor interacting factor 1)
- MYC (MYC proto-oncogene, bHLH transcription factor)
- NSL1 (NSL1 component of MIS12 kinetochore complex)
- POGZ (pogo transposable element derived with ZNF domain)
- POTEE (POTE ankyrin domain family member E)
- PRKACA (protein kinase cAMP-activated catalytic subunit alpha)
- PRKDC (protein kinase, DNA-activated, catalytic subunit)
- SMARCA4 (SWI/SNF related BAF chromatin remodeling complex subunit ATPase 4)
- SMG6 (SMG6 nonsense mediated mRNA decay factor)
- TRIM28 (tripartite motif containing 28)
- UBC (ubiquitin C)
- XRCC6 (X-ray repair cross complementing 6)
- ZNF16 (zinc finger protein 16)
- ZNF280D (zinc finger protein 280D)
- ZNF283 (zinc finger protein 283)
- ZNF460 (zinc finger protein 460)
- ZNF552 (zinc finger protein 552)
- ZNF670 (zinc finger protein 670)
- ZNF8 (zinc finger protein 8)
